Myasthenia Gravis
Homo sapiens, Harmonizome dataset DisGeNET Gene-Disease Associations

OMIM mapping confirmed by DO. [SN]. (Human Disease Ontology, DOID_437)

Link: https://www.disgenet.org/browser/0/1/0/C0026896
Set type: disease
Association: gene-disease associations curated from genetic association studies
Measurement: genetic association by data aggregation from genome-wide association and other genetic association studies

Genes (299):
ABCB1, ABCC6, ABCF1, ACHE, ADCYAP1, ADRB2, AGER, AHSA1, AIMP2, AIRE, ALB, APOE, APRT, AQP4, ARLN, ATN1, ATP6V1G2, B3GAT1, BCHE, BCL2, BDNF, BRINP1, BTNL2, C2, C4A,
C4B, C4B_2, C5, CA3, CACNA1S, CALCA, CALCR, CAMP, CASP1, CASP3, CAV3, CCAR2, CCL17, CCL21, CCL22, CCL5, CCN2, CCR2, CCR4, CCR5, CCR7, CCR9, CD19, CD274, CD28,
CD40, CD40LG, CD55, CD69, CD83, CD86, CDIPT, CDS1, CFB, CHRNA1, CHRNA4, CHRNB1, CHRND, CHRNE, CLC, CLEC4C, CNTFR, CNTNAP2, CR2, CRK, CSF1, CTLA4, CTSS, CTSV, CTTN,
CXCL1, CXCL10, CXCL12, CXCL13, CXCR3, CXCR4, CYP21A2, CYP3A5, DCC, DDX39A, DDX39B, DIPK1A, DNMT3A, DNMT3B, DOK7, DPYSL5, EBI3, ECD, EIF3K, ERBB4, ESR1, ESR2, FAS, FCGR2A, FGFR3,
FHDC1, FLNB, FOS, FOSB, FOSL1, FOXP3, GABBR1, GNAO1, GPANK1, GPSM3, GRAP2, GRIA2, GRM2, GZMB, HIF3A, HLA-A, HLA-B, HLA-C, HLA-DOA, HLA-DPA1, HLA-DPB1, HLA-DQA1, HLA-DQA2, HLA-DQB1, HLA-DQB2,
HLA-DRB1, HLA-DRB3, HLA-G, HMGB1, HNMT, HOXD13, HSPA5, ICOS, ICOSLG, IFIH1, IFNA1, IFNA13, IFNA17, IFNA2, IFNB1, IFNG, IFNGR1, IGF1, IGF1R, IGFBP1, IGL, IL10, IL12B, IL12RB2, IL15,
IL17A, IL17F, IL18R1, IL1A, IL1B, IL1RN, IL2, IL21, IL22, IL23A, IL2RA, IL2RB, IL33, IL4, IL4R, IL6, IL7R, IL9, INS, IRF4, IRF8, ISG20, ITGAX, JUN, JUNB,
JUND, KIT, KRT20, KRT5, LDLR, LGALS1, LGALS8, LGI1, LIF, LILRB1, LOC102723407, LOC102724971, LRP4, LTA, MAPK1, MAPK14, MAPK3, MBP, MBTPS1, MEFV, MFAP1, MICB, MMP10, MS4A1, MSC,
MSH5, MSL2, MUC21, MUCL3, MUSK, MYOG, MZB1, NCAM1, NFKBIL1, NOTCH4, NTN1, NTRK1, NXF1, OSM, P2RX7, PAM, PAX7, PDCD1, PDLIM7, PLAAT4, PMP22, POLDIP2, POLR1H, POMC, POU5F1,
PPP1R15A, PPP6R2, PRRC2A, PRSS16, PSORS1C1, PTPN22, PTPRC, RAF1, RBBP8, RBM45, RELB, RETN, RIGI, RMDN2, RNF19A, RNF39, ROBO3, S100A11, S100A8, S100B, SCN4A, SCO1, SCO2, SEC14L2, SEMA5A,
SFTA2, SGCA, SLAMF1, SLC25A37, SLC7A9, SMN1, SMN2, SOCS3, SPP1, STAT3, STAT4, TAP1, TAP2, TBC1D9, TCF19, TGFB1, THBS1, TIMCC, TLR3, TLR4, TLR7, TLR9, TMEM109, TNF, TNFAIP3,
TNFRSF11A, TNFRSF13C, TNFRSF17, TNFRSF25, TNFRSF4, TNFSF10, TNFSF13B, TNFSF4, TNIP1, TRIM31, TRIM9, TSBP1, TSLP, TTN, TWNK, TYMP, TYMS, UNC5A, USO1, UTRN, VARS2, VAV1, VIP, WHR1
